microRNA set: midbrain-hindbrain boundary maturation during brain development (GO:0022004)
Species: Mus musculus
Database: miEAA, GO Annotations indirect mature

microRNAs (4):
mmu-miR-146a-5p, mmu-miR-148a-3p, mmu-miR-19b-3p, mmu-miR-98-5p
